Organism: Homo sapiens
Source: ChEA3 tissue library, prostate
Content: genes co-expressed with the factor in samples of this tissue

Co-expressed genes (299):
BIRC3, C3orf52, ZSWIM6, LMO7, BACH2, GAREM1, ITGA2, CEACAM1, HIVEP1, ANKRD36C, OTUD4, TNFRSF21, ELF1, MYO5B, SERTAD2, SYNJ2, SLC9C1, ADAD1P2, IL7, NXPE2, ITGB8, RP11-247I13.6, ARHGAP42, RP11-640B6.1, MACC1,
ARL14, KRT12, SESTD1, ETV6, GCLM, MED13, MTUS1, RAET1L, MAPK6P3, VNN1, CYLD, ADGRF1, HMOX1, LIPM, TAB2, ARHGAP21, LCN2, RARRES1, KDM7A, RPL7P25, SMAD3, SYF2P2, GK, TNFAIP3, SMCO2,
SPINT5P, MAST4, SLK, NCOA7, BACE2, LYST, OR2A7, FBXW10B, ZSCAN12P1, RPS2P44, ALOXE3, NFKB1, AIG1P1, PPP4R4, SAT1, RP3-389A20.5, RP11-689E3.2, RP11-214K3.5, RSL24D1P8, SGPP2, PDE4B, EGR4, SERPINB4, GLIS3, EDN1,
CCL2, CAB39, NOP56P3, AGO2, JTBP1, ATP5MFP6, MYO1B, NAV2, KPNA7, HSPD1P21, GCNT3, NEURL3, GCSAM, ZC3H12C, CEACAM6, CREB5, NDUFB4P11, ZBTB21, SH3BP4, PPTC7, SLC34A2, USP53, FABP5P5, MET, RP1-34B20.19,
ADAMTS9, IRAK2, NIPBL, CD55, TACSTD2, MMP7, RP11-385D13.1, MAP3K1, SGMS2, PDZD8, ZXDB, SNX9, RP11-113K21.3, MYO5C, CLIC6, TCP11L2, ELK3, GALNT5, WARS1P1, DST, KRTAP3-1, AC016549.1, N4BP1, LHFPL2, CLCF1,
SLC26A4, IL13RA2, OR2A3P, ARHGAP26, FHIP1A, ARAP2, MXD1, LURAP1L, LRRC4, CXCL17, KLF5, WDR95P, SLC20A2, SH3D19, RP11-624D20.1, AC013444.1, RUNX2, CCNYL1, OR7E7P, PRRC2C, AHR, MED14, CTNND1, ACVR1, RASSF9,
PSTPIP2, NPAS2, PSMA2P2, RP11-62J1.3, SQOR, ENTHD1, PTGS2, TPM4, PLIN2, NCOA3, SLFN5, CNOT4, TP53BP2, SERPINE3, NFIL3, ROCK2, KLF10, MALL, KRTAP3-2, RP11-170L3.4, CCNB1IP1P2, STAT5A, HDX, TRAF1, MTRNR2L8,
SCAF4, CTC-287O8.1, TGIF1, AC068491.3, BMP2, RESF1, CFB, KRTAP4-1, RP11-530N7.2, LYN, CCL7, PTPRK, HMGN1P17, EXPH5, RPL36AP33, NR1D1, CCDC6, SPINT4, ZNF165, MTRNR2L6, TEAD1, FOXQ1, SLC14A1, ANO6, BACH1,
RAPGEF2, MMP3, AGKP1, DICER1, VN1R11P, SIX4, RGS17P1, SLC6A14, KRTAP9-12P, CHD7, SPRED2, CLDN1, CFTR, CCNG1P1, XRN1, WWC1, CEACAM5, BMS1P8, TRBV29OR9-2, FKBP1AP2, VGLL1, TRIO, CD274, ETS2, FGD6,
NFE2L2, DNER, SEPTIN7P1, IL36B, MYZAP, C4orf17, FBXO30, NFKBIA, RASAL2, MRPS15P1, SEC24B, RP11-15J10.1, ANKRD22, CTD-2207O23.3, ITSN2, RAP2B, ALDH1A3, DOCK9, IFNGR1, GPRC5A, SLC7A2, SLC28A3, NRIP1, SRFBP1, NAMPT,
CYP4F11, ANXA1, CD44, VEZF1, IFNA20P, PHB1P2, RASGRP3, RPL31P20, PITPNC1, FNIP1, AC016831.5, RP11-697G4.4, CD59, CAMK1G, RP11-1113L8.6, PRDM1, OXSR1, SOD2, RPL23AP55, BMS1P11, GNA13, ITGAM, SIAH1, KLF3P1, CTC-432M15.3,
ARID5B, CTA-276O3.4, TIPARP, MYOF, DYRK1A, PMAIP1, TSPAN3, GALNT4, IL6ST, MORC3, RP11-507K12.1, TTC9, OR5AU1, EID3, RPSAP64, SERPINB3, HBEGF, FAT1, PGAM1P1, MOSMO, USP31, RPS3P2, ARSJ, GTF3AP2

Transcription factor: HIVEP2 (HIVEP zinc finger 2)
